Relations of Homo sapiens TMEM89 in curated interaction databases, through Pathway Commons

TMEM89 interacts with C4A (IntAct/BioGRID) [PMID 26186194, 28514442, 33961781].